negative regulation of phosphorylation
Homo sapiens, Gene Ontology annotations

Any process that stops, prevents or decreases the rate of addition of phosphate groups to a molecule.

Identifier: GO:0042326
Synonyms: down regulation of phosphorylation; down-regulation of phosphorylation; downregulation of phosphorylation
Parent terms: is a regulation of phosphorylation; is a negative regulation of phosphate metabolic process
Regulates: negatively regulates phosphorylation
Child terms with annotated genes: negative regulation of protein phosphorylation (105); negative regulation of kinase activity (72)
Aspect: biological process
Evidence codes: IDA direct assay; IEP expression pattern; IMP mutant phenotype; TAS traceable author statement

Genes annotated directly (6):
- ANKLE2 (ankyrin repeat and LEM domain containing 2): involved in, IDA PMID:22770216
- DYNLL1 (dynein light chain LC8-type 1): involved in, IDA PMID:18579519
- INHA (inhibin subunit alpha): involved in, TAS PMID:12456957
- INHBA (inhibin subunit beta A): involved in, TAS PMID:12456957
- PGR (progesterone receptor): involved in, IEP PMID:20861224
- SIRT1 (sirtuin 1): involved in, IMP PMID:17612497

Further genes annotated to more specific terms (112):
- ACP4 (acid phosphatase 4)
- ADARB1 (adenosine deaminase RNA specific B1)
- ADIPOQ (adiponectin, C1Q and collagen domain containing)
- AGT (angiotensinogen)
- AIDA (axin interactor, dorsalization associated)
- AKT1S1 (AKT1 substrate 1)
- APC (APC regulator of Wnt signaling pathway)
- ATG14 (autophagy related 14)
- C9orf72 (C9orf72-SMCR8 complex subunit)
- CACTIN (cactin, spliceosome C complex subunit)
- CADM4 (cell adhesion molecule 4)
- CD300A (CD300a molecule)
- CDK5RAP1 (CDK5RAP1 mitochondrial tRNA methylthiotransferase)
- CDK5RAP3 (CDK5 regulatory subunit associated protein 3)
- CDKN1A (cyclin dependent kinase inhibitor 1A)
- CDKN2A (cyclin dependent kinase inhibitor 2A)
- CEACAM1 (CEA cell adhesion molecule 1)
- CEP43 (centrosomal protein 43)
- CEP85 (centrosomal protein 85)
- CHMP6 (charged multivesicular body protein 6)
- CHP1 (calcineurin like EF-hand protein 1)
- CIB1 (calcium and integrin binding 1)
- CNKSR3 (CNKSR family member 3)
- CORO1C (coronin 1C)
- DAPK1 (death associated protein kinase 1)
- DBNDD2 (dysbindin domain containing 2)
- DEFB114 (defensin beta 114)
- DEPTOR (DEP domain containing MTOR interacting protein)
- DMTN (dematin actin binding protein)
- DNAJA1 (DnaJ heat shock protein family (Hsp40) member A1)
- DNAJC3 (DnaJ heat shock protein family (Hsp40) member C3)
- DUSP7 (dual specificity phosphatase 7)
- ERRFI1 (ERBB receptor feedback inhibitor 1)
- FBLN1 (fibulin 1)
- FKBP8 (FKBP prolyl isomerase 8)
- GADD45A (growth arrest and DNA damage inducible alpha)
- GCKR (glucokinase regulator)
- GPRC5A (G protein-coupled receptor class C group 5 member A)
- GSKIP (GSK3B interacting protein)
- HIPK3 (homeodomain interacting protein kinase 3)
- HNRNPU (heterogeneous nuclear ribonucleoprotein U)
- IBTK (inhibitor of Bruton tyrosine kinase)
- IFT54 (intraflagellar transport 54)
- IGFBP3 (insulin like growth factor binding protein 3)
- IL2RG (interleukin 2 receptor subunit gamma)
- IL7 (interleukin 7)
- IL7R (interleukin 7 receptor)
- INCA1 (inhibitor of CDK, cyclin A1 interacting protein 1)
- INSM1 (INSM transcriptional repressor 1)
- ITGB1BP1 (integrin subunit beta 1 binding protein 1)
- KLHL31 (kelch like family member 31)
- LATS1 (large tumor suppressor kinase 1)
- LATS2 (large tumor suppressor kinase 2)
- LYN (LYN proto-oncogene, Src family tyrosine kinase)
- MAPK8IP1 (mitogen-activated protein kinase 8 interacting protein 1)
- MIDN (midnolin)
- MYCNOS (MYCN opposite strand)
- NIBAN1 (niban apoptosis regulator 1)
- NLRP2B (NLR family pyrin domain containing 2B)
- NOLC1 (nucleolar and coiled-body phosphoprotein 1)
- NPPA (natriuretic peptide A)
- NPRL2 (NPR2 like, GATOR1 complex subunit)
- PAQR3 (progestin and adipoQ receptor family member 3)
- PARD3 (par-3 family cell polarity regulator)
- PARP14 (poly(ADP-ribose) polymerase family member 14)
- PDCD4 (programmed cell death 4)
- PIBF1 (progesterone immunomodulatory binding factor 1)
- PKIA (cAMP-dependent protein kinase inhibitor alpha)
- PPIA (peptidylprolyl isomerase A)
- PPM1E (protein phosphatase, Mg2+/Mn2+ dependent 1E)
- PPP1R15B (protein phosphatase 1 regulatory subunit 15B)
- PRDX3 (peroxiredoxin 3)
- PRKDC (protein kinase, DNA-activated, catalytic subunit)
- PRKN (parkin RBR E3 ubiquitin protein ligase)
- PRR5L (proline rich 5 like)
- PTEN (phosphatase and tensin homolog)
- PTK6 (protein tyrosine kinase 6)
- PTPN1 (protein tyrosine phosphatase non-receptor type 1)
- PTPN13 (protein tyrosine phosphatase non-receptor type 13)
- PTPN2 (protein tyrosine phosphatase non-receptor type 2)
- PTPN22 (protein tyrosine phosphatase non-receptor type 22)
- PTPRC (protein tyrosine phosphatase receptor type C)
- PTPRJ (protein tyrosine phosphatase receptor type J)
- PYCARD (PYD and CARD domain containing)
- RASSF2 (Ras association domain family member 2)
- RB1 (RB transcriptional corepressor 1)
- RGS14 (regulator of G protein signaling 14)
- RTRAF (RNA transcription, translation and transport factor)
- SAMSN1 (SAM domain, SH3 domain and nuclear localization signals 1)
- SFN (stratifin)
- SFRP1 (secreted frizzled related protein 1)
- SFRP2 (secreted frizzled related protein 2)
- SIRT2 (sirtuin 2)
- SLIT2 (slit guidance ligand 2)
- SNX6 (sorting nexin 6)
- SOCS4 (suppressor of cytokine signaling 4)
- SOCS5 (suppressor of cytokine signaling 5)
- SRCIN1 (SRC kinase signaling inhibitor 1)
- STK38 (serine/threonine kinase 38)
- TAF7 (TATA-box binding protein associated factor 7)
- TARBP2 (TARBP2 subunit of RISC loading complex)
- TARDBP (TAR DNA binding protein)
- TFAP4 (transcription factor AP-4)
- THY1 (Thy-1 cell surface antigen)
- TSG101 (tumor susceptibility 101)
- TTC36 (tetratricopeptide repeat domain 36)
- VPS25 (vacuolar protein sorting 25 homolog)
- YWHAG (tyrosine 3-monooxygenase/tryptophan 5-monooxygenase activation protein gamma)
- ZBED3 (zinc finger BED-type containing 3)
- ZC3H12A (zinc finger CCCH-type containing 12A)
- ZFYVE28 (zinc finger FYVE-type containing 28)
- ZGPAT (zinc finger CCCH-type and G-patch domain containing)
